Organism: Gallus gallus
Source: Gene Ontology annotations
Aspect: molecular function
Evidence codes: IBA biological aspect of ancestor; IDA direct assay; IEA electronic annotation; ISS sequence or structural similarity

Genes annotated directly (12):
- ABL1 (ABL proto-oncogene 1, non-receptor tyrosine kinase): enables, IEA
- BLM (Bloom syndrome RecQ like helicase): enables, IEA; ISS
- FANCM (Fanconi anemia complementation group M): enables, IBA
- GEN1: enables, IBA; IEA
- HMGB1 (high mobility group box 1): enables, IDA PMID:11080451; IEA
- HMGB2 (high mobility group box 2): enables, IDA PMID:11080451; IEA
- HMGB3 (high mobility group box 3): enables, IDA PMID:11080451
- MSH2 (mutS homolog 2): contributes to, IEA
- MSH6 (mutS homolog 6): contributes to, IEA
- RAD51C (RAD51 paralog C): contributes to, IBA
- WRN (Werner syndrome RecQ like helicase): enables, IEA
- YY2 (YY2 transcription factor): enables, IEA

Genes annotated directly: contributes to, IBA; IEA (4):
- RAD51B (RAD51 paralog B)
- XRCC3 (X-ray repair cross complementing 3)
- XRCC2 (X-ray repair cross complementing 2)
- RAD51D (RAD51 paralog D)

GO term: four-way junction DNA binding
Binding to a DNA segment containing four-way junctions, also known as Holliday junctions, a structure where two DNA double strands are held together by reciprocal exchange of two of the four strands, one strand each from the two original helices.
Identifier: GO:0000400
Synonyms: Holliday junction binding
Parent terms: is a DNA secondary structure binding
